# alpha-beta T cell proliferation

Organism: Rattus norvegicus
Source: Gene Ontology annotations
Aspect: biological process
Evidence codes: ISO sequence orthology

The expansion of an alpha-beta T cell population by cell division.

Genes annotated directly (1):
- Dock2 (dedicator of cytokinesis 2): acts upstream of or within, ISO

Further genes annotated to more specific terms (3):
- Myc (MYC proto-oncogene, bHLH transcription factor)
- Il15 (interleukin 15)
- Elf4 (E74 like ETS transcription factor 4)

Identifier: GO:0046633
Synonyms: alpha-beta T lymphocyte proliferation; alpha-beta T-cell proliferation; alpha-beta T-lymphocyte proliferation
Parent terms: is a T cell proliferation; is a alpha-beta T cell activation
Child terms with annotated genes: NK T cell proliferation (3)
